# Ehrlich tumor carcinoma

Organism: Danio rerio
Source: Alliance of Genome Resources disease annotations
Evidence codes: IEA electronic annotation

A transplantable, poorly differentiated malignant tumor which appeared originally as a spontaneous breast carcinoma in a mouse. It grows in both solid and ascitic forms.

Associated genes (2):
- cd40 (CD40 molecule, TNF receptor superfamily member 5): implicated via orthology, IEA based on Cd40 (Rno)
- cd40lg (CD40 ligand): implicated via orthology, IEA based on Cd40lg (Rno)

Identifier: DOID:5050
Synonyms: Ehrlich's tumor; Ehrlich's tumour; Ehrlich Ascites Tumor; Ehrlich tumour carcinoma
Parent terms: is a carcinoma; is a breast carcinoma; is a Experimental Neoplasms
